Organism: Homo sapiens
Source: ChEA3 tissue library, colon
Content: genes co-expressed with the factor in samples of this tissue

Co-expressed genes (300):
PLEKHA2, ELOVL5, NBPF8, CNTRL, SH3BP5, GGA2, ADAR, PBX2, CRTC3, KIAA0040, MAP3K1, PDE7A, SEPTIN6, PPP1R9B, INPP4A, IFI16, STK4, NBPF15, AC013264.1, AMPD2, GRAMD1A, IKZF1, RAPGEF1, CD48, TRIB2,
RUNX3, HLA-DMA, RAB8B, SAMHD1, ARL4C, DENND5A, HLA-DOB, INPP5D, PIP4K2A, FYN, BTN3A3, DOCK2, HCLS1, P2RY8, CXCR4, CELF2, FCGR2B, CD72, DENND4B, CARD11, ELMO2, LEF1, UHRF2, CDC42SE1, ARHGEF6,
VASH1, PREX1, CDKN1B, NCKAP1L, BTK, GRK3, IQSEC1, SASH3, MAN2A2, PPP3CC, P2RX5, PLEKHO1, PACS1, IFNAR2, PRKD3, RASGRP1, ZNF831, ADA2, MRPL9, SNX10, PIK3R5, TBC1D9, PIP4K2B, ETS1, DOCK11,
FCHSD2, WDFY4, LCP1, MAP4K1, PLEKHO2, SLC23A2, PPM1M, TLR2, GPR55, INTS3, UCP2, KCTD20, AGAP2, BTN2A2, HDAC7, JAK3, RHOQ, HLA-DRA, PIK3R6, PTPRC, PRKCB, LAPTM5, MAP3K3, RASSF2, RPS27,
HIVEP2, PHC1, RELT, HLA-DQB1, KCNAB2, ATP6V1B2, CTSH, BLK, ARHGDIB, DAPP1, SEMA4D, MS4A1, SP140, TRAV41, HLA-DOA, DOCK8, LY86, CD53, BTN3A1, GNG2, WIPF1, GSAP, SH3TC1, SP110, NAPSB,
ZNF740, RAB31, CASP4, PIK3AP1, PLEKHM2, FNBP1, ITGAL, CD19, IRAK3, MEF2C, IFI30, TAP2, IL10RA, PARVG, HLA-DRB1, RASAL3, SH2B3, LPCAT1, ZNF267, CMTR1, PAX5, FGD2, SNN, GPR162, GNAI2,
PPP1R18, STAT5A, AKNA, CHST2, NFKB1, SLFN11, CCR7, NFATC2, EVI2B, SLC71A1, CARMIL2, BTLA, STK10, MOB3A, HLA-DRB4, CIITA, LYN, STAT5B, SRGN, PRKAR1A, NFKB2, RASSF5, NIN, GRK6, CPVL,
ASXL1, FCMR, ZHX2, HLA-DPB1, ZNF275, SIPA1, CALHM6, SIGLEC14, SEPTIN2, RP11-75L1.2, KLHL6, GNGT2, CD86, SNX2, CDV3, PSMB4, HLA-DMB, FCRL3, HNRNPDL, LBR, RASA3, KRT72, LCP2, MTMR12, MLLT6,
EIF2S3, LRRC8C, FCRL1, OXCT1, TK2, ZNF318, EVI2A, IL9RP3, TAGAP, TRAC, CD22, FMNL3, RIOX1, ENTPD1, JARID2, IRF8, RGL2, ZBTB18, PYGO2, CD37, DEF8, NUP210, RASGRP2, STAT1, MCL1,
CCNY, SERPINB9, TINF2, TSEN15, CHST11, GFOD3P, APOL3, FMNL1, TSPAN33, FAM231D, TNFAIP2, ARHGAP30, IL21R, GIMAP6, NCOA3, PLCB2, PIKFYVE, VOPP1, ZBTB32, RNF166, RCSD1, SGSM2, CYBB, CGGBP1, BCL6,
THEMIS2, SNRK, ADGRG5, SLC2A6, MANEA, RMP64, ANXA2R, TRBC2, SLC15A3, ARHGEF3, CHSY1, EPB41, PPT1, EDEM1, BTG1P1, TOP2B, LILRA1, ZBTB14, TMEM123, CYRIB, ZNF354A, NAMPT, TNFRSF1B, SMIM35, EVL,
MSN, FAM78A, PHF1, ZSWIM8, CYLD, PDCD1, MYCBP2, BICD2, AMZ2P1, CREB1, SLAIN1, MTMR1, BACH2, SYNGAP1, IGHD, CYFIP2, JAZF1, APBB1IP, CHTOP, SLAMF6, UVRAG, ZNF671, LILRB1, CCDC88A, RGS2

Transcription factor: RFX5 (regulatory factor X5)
